neuronal ceroid lipofuscinosis 10
Homo sapiens, GenCC gene-disease validity submissions

Identifier: MONDO:0012414

Genes (1):
- CTSD (cathepsin D): strong (autosomal recessive, Genomics England PanelApp); strong (autosomal recessive, Labcorp Genetics (formerly Invitae)) PMID:16670177 PMID:26059544; definitive (autosomal recessive, G2P) PMID:16670177 PMID:16685649
